Organism: Homo sapiens
Source: miEAA, miRPathDB GO Biological process mature

microRNAs (24):
- hsa-miR-4260
- hsa-miR-205-5p
- hsa-miR-203a-3p
- hsa-miR-15b-5p
- hsa-miR-450a-2-3p
- hsa-miR-487a-3p
- hsa-miR-5591-5p
- hsa-miR-33b-5p
- hsa-miR-99b-3p
- hsa-miR-200c-3p
- hsa-miR-27a-5p
- hsa-miR-6726-5p
- hsa-miR-185-3p
- hsa-miR-34a-5p
- hsa-miR-126-3p
- hsa-miR-4300
- hsa-miR-6785-3p
- hsa-miR-425-3p
- hsa-miR-920
- hsa-miR-195-5p
- hsa-miR-5572
- hsa-miR-224-5p
- hsa-miR-550a-3p
- hsa-miR-378a-3p

microRNA set: Fc-gamma receptor signaling pathway
